Disease: spastic paraplegia 18b, autosomal recessive
Species: Homo sapiens
Database: GenCC gene-disease validity submissions
Identifier: MONDO:0700309

Genes (1):
- ERLIN2 (ER lipid raft associated 2): strong (autosomal recessive, G2P) PMID:21330303 PMID:21796390; strong (autosomal recessive, PanelApp Australia) PMID:21330303 PMID:21796390
